Organism: Mus musculus
Source: Gene Ontology annotations
Aspect: molecular function
Evidence codes: IEA electronic annotation; ISO sequence orthology

Genes annotated directly (1):
- L3hypdh: enables, IEA; ISO

GO term: trans-L-3-hydroxyproline dehydratase activity
Catalysis of the reaction: trans-L-3-hydroxyproline = 1-pyrroline-2-carboxylate + H2O + H+.
Identifier: GO:0050346
Parent terms: is a hydro-lyase activity
